# subtelomeric heterochromatin formation

Organism: Schizosaccharomyces pombe
Source: Gene Ontology annotations
Aspect: biological process
Evidence codes: EXP inferred from experiment; IBA biological aspect of ancestor; IC inferred by curator; IDA direct assay; IEA electronic annotation; IGI genetic interaction; IMP mutant phenotype; NAS non-traceable author statement

The compaction of chromatin into heterochromatin at the subtelomeric region.

Genes annotated directly (32):
- ago1 (argonaute): involved in, EXP PMID:28404620
- ash2 (Set1C complex and Lid2 complex subunit Ash2-trithorax family): involved in, NAS PMID:25356590
- chp1 (heterochromatin (HP1) family chromodomain protein Chp1): involved in, EXP PMID:15372076; IMP PMID:15743828; IMP PMID:22081013; IEA
- chp2 (heterochromatin (HP1) family chromodomain protein Chp2): involved in, IMP PMID:10835380
- clr1 (SHREC complex intermodule linker subunit Clr1): involved in, IMP PMID:17289569
- clr2 (SHREC complex subunit Clr2): involved in, IMP PMID:17289569
- clr3 (class 2 histone deacetylase Clr3): involved in, IMP PMID:17289569
- clr4 (histone lysine H3-K9 methyltransferase (Suv39) Clr4): involved in, IMP PMID:24240238; IEA
- cul4 (CLRC complex subunit, cullin 4): involved in, IMP PMID:16127433
- hat1 (histone acetyltransferase Hat1): involved in, IMP PMID:22771823; IEA
- hst4 (histone deacetylase, Sirtuin family, NAD-dependent Hst4): involved in, IMP PMID:10512858; IBA
- lsd1 (histone demethylase SWIRM1): involved in, IGI with ago1 PMID:32295063; IEA
- lsd2 (histone demethylase SWIRM2): involved in, IGI with ago1 PMID:32295063; IEA
- mit1 (SHREC complex ATP-dependent chromatin remodeller Mit1): involved in, IMP PMID:17289569
- pob3 (histone H2A-H2B chaperone, FACT complex subunit Pob3): involved in, EXP PMID:31837996; IDA PMID:34731638
- rad25 (14-3-3 protein Rad25): involved in, IMP PMID:38048463
- raf1 (CLRC ubiquitin ligase complex WD repeat subunit Raf1/Dos1): involved in, IMP PMID:16157682
- raf2 (CLRC ubiquitin ligase complex subunit Raf2): involved in, IMP PMID:16157682
- rbx1 (SCF ubiquitin ligase complex subunit Rbx1): involved in, IC
- rik1 (CLRC ubiquitin ligase complex WD repeat protein Rik1): involved in, EXP PMID:15372076
- sdc1 (Set1C complex and Lid2 complex subunit, Dpy-30 domain Sdc1): involved in, NAS PMID:25356590
- set1 (histone H3-K4 methyltransferase Set1): involved in, NAS PMID:25356590
- shg1 (Set1C complex subunit Shg1): involved in, NAS PMID:25356590
- sir2 (histone deacetylase, Sirtuin family, NAD-dependent Sir2): involved in, EXP PMID:16079916; IGI with lsd2 PMID:32295063; IBA
- spf1 (Set1C PHD finger subunit Spf1): involved in, NAS PMID:25356590
- SPOM_SPAC4H3.06 (uncharacterized protein): involved in, IMP PMID:38048463
- stc1 (CLRC complex-Argonaute linker protein Stc1): involved in, IMP PMID:20211136
- swd1 (Set1C complex subunit Swd1): involved in, NAS PMID:25356590
- swd2 (Set1C complex subunit Swd2.1): involved in, NAS PMID:25356590
- swd3 (Set1C complex WD repeat protein Swd3): involved in, NAS PMID:25356590
- swi6 (heterochromatin (HP1) family chromodomain protein Swi6): involved in, IMP PMID:25245948
- tas3 (RITS complex subunit 3): involved in, IC

Complexes and other annotated entities (1):
- COMPASS complex: involved in, NAS PMID:25356590

Identifier: GO:0031509
Synonyms: chromatin silencing at telomere; heterochromatic silencing at telomere; subtelomeric heterochromatin assembly; subtelomeric silencing; telomere chromatin silencing; Telomere Position Effect
Parent terms: is a constitutive heterochromatin formation
